# negative regulation of smooth muscle cell apoptotic process

Organism: Homo sapiens
Source: miEAA, miRPathDB GO Biological process mature

microRNAs (6):
hsa-miR-29a-3p, hsa-miR-126-3p, hsa-miR-4727-5p, hsa-miR-26a-5p, hsa-miR-29b-3p, hsa-miR-155-5p
